Organism: Mus musculus
Source: RegNetwork

Targets (30):
Tbc1d23, Socs2, Crem, Tmsb4x, Pcna, Nectin3, Cuedc1, Ezh2, Dbp, Zeb2, Tcf7l2, Chn2, Nr4a2, Mtpn, Fhip1a, Atp2b1, Mllt3, Grik2, Btaf1, Hmgn2, Rassf9, Senp2, Adamts6, Pkp4, Ash1l,
Tmem178, Gcc1, Tln1, Jmjd8, Pard3b

Regulator: mmu-miR-20a-3p
